Pregn-5-en-20-one, 3-hydroxy- CTD 00006610
Homo sapiens, Enrichr library DSigDB

Set type: genes related to a drug: targets, kinase assay hits, perturbation signatures and literature links
Resource: http://tanlab.ucdenver.edu/DSigDB/DSigDBv1.0/

Genes (15):
NFE2L2, NR1I2, FGF9, HSD3B1, IGF1, CYP17A1, FSHB, CYP3A4, AR, CYP11A1, NR3C1, HMGCR, NLRP3, TDP1, ESR1
